# adherens junction

Organism: Drosophila melanogaster
Source: Gene Ontology annotations
Aspect: cellular component
Evidence codes: IBA biological aspect of ancestor; IDA direct assay; IEA electronic annotation; IMP mutant phenotype; IPI physical interaction; TAS traceable author statement

A cell-cell junction composed of the epithelial cadherin-catenin complex. The epithelial cadherins, or E-cadherins, of each interacting cell extend through the plasma membrane into the extracellular space and bind to each other. The E-cadherins bind to catenins on the cytoplasmic side of the membrane, where the E-cadherin-catenin complex binds to cytoskeletal components and regulatory and signaling molecules.

Genes annotated directly (37):
- hbs (hibris): located in, IDA PMID:23027549
- Schip1 (Schwannomin interacting protein 1): located in, IDA PMID:26954546; IEA
- N (Notch): located in, IMP PMID:27129198
- Shrm (Shroom): is active in, IBA | located in, IDA PMID:24535826; IEA
- wts (warts): colocalizes with, IDA PMID:24995985
- Mer (Merlin): is active in, IBA | located in, IDA PMID:8666669; IEA
- pyd (polychaetoid): located in, IDA PMID:16782014; IDA PMID:18423436; IDA PMID:21200027
- ed (echinoid): located in, IDA PMID:15809032; IDA PMID:20730906; IDA PMID:22280890; IDA PMID:25079692
- sqh (spaghetti squash): colocalizes with, IDA PMID:20920606; IDA PMID:21068726
- Vinc (Vinculin): is active in, IBA | located in, IEA
- Patj (patj): located in, IDA PMID:23128243
- a (arc): located in, IDA PMID:10790336
- cpa (capping protein alpha): colocalizes with, IDA PMID:24788460
- FER (FER tyrosine kinase): colocalizes with, IDA PMID:16831834 | located in, IEA
- shg (shotgun): is active in, IBA | located in, IDA PMID:20184661; IDA PMID:25079692
- Moe (Moesin): is active in, IBA | located in, IDA PMID:8666669; IEA
- jub (Ajuba LIM protein): colocalizes with, IDA PMID:24995985 | is active in, IBA | located in, IDA PMID:20303269; IEA
- cpb (capping protein beta): colocalizes with, IDA PMID:24788460
- Asap (ArfGAP with SH3 domain, ankyrin repeat and PH domain): colocalizes with, IDA PMID:21976699
- alpha-Cat (alpha Catenin): is active in, IBA | located in, IDA PMID:16399083; IDA PMID:25294943; IEA
- p120ctn (p120 catenin): is active in, IBA | located in, IDA PMID:12551951; IPI with arm PMID:12551951; IPI with shg PMID:12551951
- Magi (magi): located in, IDA PMID:27074039
- Efa6 (Exchange factor for Arf 6): colocalizes with, IDA PMID:21976699
- rst (roughest): located in, IDA PMID:23027549
- PDZ-GEF (PDZ domain-containing guanine nucleotide exchange factor): colocalizes with, IDA PMID:17846121
- shot (short stop): located in, IDA PMID:14597571; TAS PMID:15232572
- ena (enabled): colocalizes with, IDA PMID:11756472; IDA PMID:17507404
- RASSF8 (Ras association domain family member 8): located in, IDA PMID:19931458
- step (steppke): colocalizes with, IDA PMID:28736167
- baz (bazooka): is active in, IBA | located in, IDA PMID:16129788; IDA PMID:20434988
- nullo (nullo): located in, TAS PMID:11700298
- cno (canoe): is active in, IBA | located in, IDA PMID:10639730; IDA PMID:17846121
- arm (armadillo): is active in, IBA | located in, IDA PMID:10639730; IDA PMID:11740559; IDA PMID:11756472; IDA PMID:8666669; 1 more
- mbt (mushroom bodies tiny): located in, IDA PMID:12490550; IDA PMID:17097274; IEA
- ASPP (Ankyrin-repeat, SH3-domain, and Proline-rich-region containing Protein): is active in, IBA | located in, IDA PMID:19931458
- Arf6 (ADP ribosylation factor 6): colocalizes with, IDA PMID:21976699
- ArfGAP3 (ADP-ribosylation factor GTPase activating protein 3): colocalizes with, IDA PMID:21976699

Genes annotated directly: is active in, IBA (17):
- Cad89D (Cadherin 89D)
- Spt (Spitting Image)
- Cad86C (Cadherin 86C)
- Cad74A (Cadherin 74A)
- stan (starry night)
- Zasp67 (Z band alternatively spliced PDZ-motif protein 67)
- sdt (stardust)
- Zasp66 (Z band alternatively spliced PDZ-motif protein 66)
- CG42319 (uncharacterized protein)
- Sry-alpha (Serendipity alpha)
- kug (kugelei)
- ft (fat)
- Cad99C (Cadherin 99C)
- scrib (scribble)
- Fas3 (Fasciclin 3)
- ds (dachsous)
- Zasp52 (Z band alternatively spliced PDZ-motif protein 52)

Genes annotated directly: located in, IEA (9):
bark, Ccdc85, Cdc42, Cdep, Frmd5, Myo31DF, Tsp3A, Tsp86D, yrt

Further genes annotated to more specific terms (4):
- smash (smallish)
- Girdin (girdin)
- par-6 (par-6)
- Sec6 (Secretory 6)

Identifier: GO:0005912
Synonyms: cell-cell adherens junction
Parent terms: is a cell-cell junction
Child terms with annotated genes: spot adherens junction (3); zonula adherens (8)
